Lrrc41
Mus musculus, miEAA, NPInter mature

microRNAs (8):
mmu-miR-100-5p, mmu-miR-1938, mmu-miR-345-3p, mmu-miR-532-3p, mmu-miR-671-3p, mmu-miR-677-5p, mmu-miR-99a-5p, mmu-miR-99b-3p
